# positive regulation of protein ubiquitination

Organism: Homo sapiens
Source: miEAA, miRPathDB GO Biological process mature

microRNAs (17):
hsa-miR-92a-1-5p, hsa-miR-181a-5p, hsa-miR-22-3p, hsa-miR-200c-3p, hsa-miR-193b-3p, hsa-miR-541-5p, hsa-miR-182-5p, hsa-miR-192-5p, hsa-miR-199a-5p, hsa-miR-16-5p, hsa-miR-200b-3p, hsa-miR-181b-5p, hsa-miR-34a-3p, hsa-miR-34a-5p, hsa-miR-429, hsa-miR-668-3p, hsa-miR-21-5p
